Organism: Xenopus laevis
Source: Gene Ontology annotations
Aspect: molecular function
Evidence codes: IEA electronic annotation

Genes annotated directly (1):
- maoa.L: enables, IEA

Further genes annotated to more specific terms (6):
- aoc1.S
- aoc3.L
- aoc3.S
- dao.L
- ddo.L
- il4i1.L (interleukin 4 induced 1 L homeolog)

GO term: monoamine oxidase activity
Catalysis of the reaction: RCH2NHR' + H2O + O2 = RCHO + R'NH2 + H2O2.
Identifier: GO:0097621
Synonyms: amine:oxygen oxidoreductase (deaminating) activity
Parent terms: is a oxidoreductase activity, acting on the CH-NH2 group of donors, oxygen as acceptor
Child terms with annotated genes: primary methylamine oxidase activity (7)
